cd21
Homo sapiens, Harmonizome dataset GeneRIF Biological Term Annotations

Set type: biological term
Association: gene-biological term associations from literature-supported statements describing functions of genes
Measurement: association by literature curation

Genes (13):
- C3 (complement C3)
- CBL (Cbl proto-oncogene)
- CDR2 (cerebellar degeneration related protein 2)
- CR1 (complement C3b/C4b receptor 1 (Knops blood group))
- CR2 (complement C3d receptor 2)
- CRKL (CRK like proto-oncogene, adaptor protein)
- FCER2 (Fc epsilon receptor II)
- ITGB2 (integrin subunit beta 2)
- P2RX7 (purinergic receptor P2X 7)
- PIK3R1 (phosphoinositide-3-kinase regulatory subunit 1)
- SELL (selectin L)
- SYK (spleen associated tyrosine kinase)
- VAV1 (vav guanine nucleotide exchange factor 1)
